Organism: Homo sapiens
Source: Enrichr library Rummagene signatures
Set type: gene sets mined from supplementary tables of open-access papers
Resource: https://rummagene.com/

Labelled down (1622):
A2M, AAMDC, AARD, ABCA6, ABCA8, ABCA9, ABCB1, ABCC9, ABI3BP, ABL1, ABLIM3, ABTB1, ACAA2, ACACB, ACAT1, ACBD4, ACKR4, ACO1, ACOT1, ACOT13, ACOT2, ACOX2, ACTA2, ACTG2, ACTN1,
ACVR2A, ACVRL1, ADAM33, ADAMTS10, ADAMTS19, ADAMTS5, ADAMTS8, ADAMTS9, ADAMTSL1, ADAMTSL3, ADAMTSL4, ADAP1, ADARB1, ADCY4, ADCY5, ADCY9, ADD1, ADGRA2, ADGRB3, ADGRD1, ADGRF5, ADGRL4, ADH1A, ADH1B, ADH1C,
ADH4, ADH5, ADHFE1, ADRB1, AFF3, AGAP1, AGO4, AGPAT1, AGTR1, AIP, AK1, AK9, AKAP11, AKAP12, AKAP6, AKTIP, ALDH1A2, ALDH1B1, ALDH2, ALDH6A1, ALDH7A1, ALPK3, AMIGO1, AMOTL2, AMPH,
AMY1A, AMY1B, AMY1C, AMY2A, AMY2B, ANGPT1, ANGPTL1, ANGPTL7, ANK2, ANKDD1A, ANKMY2, ANKRD40, ANKS1A, ANKS1B, ANO2, ANO5, ANO6, ANTXR2, ANXA6, AOC3, AOX1, AP1S2, APBB1, APH1B, APLF,
APLP2, APOB, APOD, APOLD1, AQP1, AR, ARB2A, ARHGAP10, ARHGAP20, ARHGAP44, ARHGAP6, ARHGEF10L, ARHGEF15, ARHGEF17, ARHGEF25, ARHGEF26, ARHGEF40, ARHGEF6, ARHGEF9, ARID4A, ARID5A, ARL3, ARL6IP4, ARMCX1, ARMCX2,
ARMCX3, ARMH4, ARRB1, AS3MT, ASB2, ASPA, ATL1, ATOH8, ATP1A2, ATP1B2, ATP2B4, ATP6V1G2, ATP8B2, AVPR1A, AXL, B4GAT1, BAG1, BAG2, BAZ2B, BCHE, BCL7B, BDH2, BEND5, BEND7, BEX4,
BHMT2, BICC1, BICRAL, BMERB1, BMP3, BMPR1A, BNC2, BNIP2, BOC, BOD1L1, BOK, BRINP3, BTD, BTG2, BTN2A1, BTN2A2, BTN2A3P, C1QTNF2, C1QTNF7, C1QTNF9, C1QTNF9B, C3, C7, CA11, CA14,
CA4, CA8, CAB39L, CABP7, CACNA1C, CACNA1H, CACNA2D2, CACNB2, CADM2, CADM3, CADPS2, CALCOCO1, CALCOCO2, CALD1, CALM2, CAMK1, CAMK2G, CAMLG, CAND2, CAP2, CAPN6, CASC3, CASQ2, CAT, CAV1,
CAVIN1, CAVIN2, CBX7, CC2D2A, CCDC102A, CCDC107, CCDC110, CCDC112, CCDC121, CCDC136, CCDC148, CCDC149, CCDC158, CCDC174, CCDC3, CCDC50, CCDC69, CCDC8, CCDC80, CCDC85B, CCDC89, CCDC9, CCDC92, CCL2, CCL21,
CCM2L, CCN5, CCNH, CCNI, CCT6B, CD248, CD33, CD34, CD36, CD81, CD99L2, CDADC1, CDC26, CDC34, CDC37L1, CDC42BPA, CDC42EP2, CDC42EP3, CDC73, CDH19, CDH2, CDH23, CDH5, CDK11A, CDK11B,
CDKN1C, CDO1, CDON, CDR2, CDS2, CELF2, CEND1, CENPB, CEP126, CEP295NL, CEP68, CEP85L, CFAP36, CFAP54, CFAP58, CFAP91, CFD, CFL2, CGNL1, CH25H, CHCHD10, CHCHD4, CHD5, CHMP3, CHN2,
CHRD, CHRDL1, CIB2, CILP, CIRSR, CITED2, CKB, CKMT2, CLEC10A, CLEC14A, CLEC3B, CLIC4, CLIC5, CLIP3, CLK4, CLMP, CLU, CMA1, CMC4, CNGA3, CNKSR2, CNN1, CNPY4, CNRIP1, CNTN4,
CNTNAP3, CNTNAP3B, CNTNAP3C, COBL, COL14A1, COL15A1, COL25A1, COL28A1, COL4A2, COL6A2, COLEC11, COLEC12, COQ7, COQ8A, CORO2B, COX4I2, COX7A1, COX7C, CPA3, CPE, CPED1, CPQ, CPXM2, CRAT, CRBN,
CREB5, CREBRF, CRELD1, CRIM1, CRIP2, CRISPLD2, CRLF2, CRTAP, CRTC1, CRY2, CRYAB, CRYL1, CSDE1, CSGALNACT1, CSPG4, CSRNP1, CSRP1, CST3, CST5, CTIF, CTNNA3, CTNNAL1, CTNNBL1, CTSF, CTSG,
CWC22, CWC27, CWF19L2, CXCL12, CYB5D1, CYB5R3, CYGB, CYP27A1, CYP2U1, CYP4V2, CYS1, CYSLTR1, CYYR1, DAAM2, DAB2, DACT3, DAPK1, DBN1, DCHS1, DCLK1, DCLK2, DCN, DCTN1, DCUN1D4, DDAH2,
DDR2, DDX19A, DDX19B, DENND2A, DENND5A, DENND5B, DEPTOR, DES, DET1, DGKB, DGKG, DHX38, DIAPH2, DIP2C, DIPK2B, DIRAS1, DISP1, DIXDC1, DLC1, DLG2, DLG4, DMD, DMGDH, DMPK, DMTN,
DNAAF11, DNAAF9, DNAI4, DNAI7, DNAJA2, DNAJB5, DNAJC12, DNAJC15, DNAJC18, DNAJC8, DNALI1, DOCK11, DOCK3, DPH3, DPH3P1, DPP6, DPT, DPY19L2, DPY19L2P1, DPY19L2P2, DPYSL2, DRC8, DSTN, DTNA, DTNBP1,
DTWD1, DTX3, DUSP1, DUSP26, DYNC1LI2, DYSF, EBF1, EBF2, ECHDC3, ECM2, ECRG4, ECSCR, EDA, EDNRB, EEF1AKMT1, EEF2, EEPD1, EFCC1, EFEMP1, EFHD1, EGLN1, EGR1, EGR3, EHBP1L1, EID1,
EID2B, EIF3F, EIF4B, EIF4E3, ELF2, ELN, EMCN, EMILIN1, EML1, ENOX1, ENPP4, ENTREP1, EPB41L2, EPM2A, ERRFI1, ETFRF1, EVI5, EZH1, F10, F13A1, F8, FABP3, FABP4, FADS3, FAIM2,
FAM107A, FAM114A2, FAM117A, FAM124A, FAM131A, FAM13A, FAM13B, FAM13C, FAM149A, FAM162B, FAM174A, FAM184A, FAM204A, FAM228A, FAM228B, FAM229B, FAM8A1, FAT3, FAT4, FAXDC2, FBLN1, FBLN2, FBLN5, FBN1, FBXL22,
FBXL7, FBXO17, FCER1A, FCGR2A, FCGR2B, FCGR2C, FERMT2, FGD5, FGF10, FGF13, FGF18, FGF2, FGF7, FGF9, FGFR1, FGL2, FHL1, FHL5, FIBIN, FILIP1, FKBP5, FKBP7, FKBP8, FLNA, FLNC,
FLRT1, FLT4, FMN2, FN3K, FNBP1, FNDC5, FOLR2, FOLR3, FOSB, FOXC1, FOXF1, FOXF2, FOXN3, FOXO4, FOXP1, FPGT-TNNI3K, FREM1, FRG1, FRMD3, FRRS1L, FRY, FSTL1, FUNDC2, FXYD1, FXYD6,
FXYD6P3, FYCO1, FZD4, GAB1, GAB2, GAB4, GABRA5, GADD45B, GADL1, GALNT16, GALNT17, GAP43, GAS6, GAS7, GASK1A, GATA2, GBP1, GBP2, GBP3, GCOM1, GDE1, GDF10, GDF6, GDF7, GEM,
GFRA1, GHR, GIMAP1, GIMAP4, GIMAP7, GIMAP8, GIN1, GIPC3, GJC1, GJC2, GKAP1, GLIPR2, GLIS2, GLP2R, GNA11, GNA14, GNAI2, GNAL, GNAQ, GNAZ, GNG11, GNG7, GNL1, GON4L, GPD1L,
GPIHBP1, GPM6A, GPM6B, GPR146, GPR155, GPR20, GPRASP1, GPS2, GPX3, GRB14, GREM2, GRIK3, GRIK5, GRK5, GRPR, GSN, GSTM1, GSTM5, GTF2F1, GTF2H5, GUCY1B1, GYPC, H2AZ2, HABP4, HAND2,
HCFC2, HDAC4, HDAC5, HDAC9, HDC, HDX, HECTD2, HEPH, HFM1, HIC1, HIF3A, HIPK3, HIRIP3, HLF, HMCN2, HMGN5, HNMT, HOOK3, HOXA2, HOXA3, HOXA5, HOXB4, HPGDS, HPSE2, HRCT1,
HSD11B1, HSD17B14, HSPA12A, HSPA12B, HSPA1L, HSPB2, HSPB6, HSPB7, HSPB8, HSPG2, HTR2B, HYI, ICA1L, ID4, IER2, IFFO1, IFT172, IFTAP, IGBP1, IGBP1C, IGF1, IGFBP5, IGIP, IGSF9B, IHO1,
IK, IL13, IL17D, IL1RAPL1, IL1RAPL2, IL33, IL6, IL6ST, ILK, INAFM2, INMT, INPP5A, INSC, IQGAP2, IQSEC1, IQUB, IRAG1, ISCU, ISL2, ITGA1, ITGA7, ITGA8, ITGA9, ITGB1BP2, ITIH5,
ITPK1, ITPKB, ITPR1, ITSN1, JADE1, JAM2, JAM3, JAZF1, JCAD, JDP2, JMY, JPH2, JUN, JUNB, KALRN, KANK1, KANK2, KANK3, KAT2B, KAT6B, KATNAL1, KBTBD11, KBTBD12, KBTBD8, KCNB1,
KCNE4, KCNH2, KCNJ3, KCNJ8, KCNK3, KCNMB1, KCNN2, KCNQ4, KCNT2, KCTD12, KCTD8, KDR, KHDRBS3, KIAA0040, KIAA0232, KIAA0408, KIAA1614, KIAA1755, KIF13A, KIF5A, KIF5C, KIF7, KIT, KIZ, KL,
KLF12, KLF15, KLF17, KLF2, KLF9, KLHDC1, KLHDC8B, KLKB1, KRT222, L1CAM, LAMA2, LAMA4, LAMB2, LAMC1, LATS2, LCA5, LDB2, LDB3, LDOC1, LENG1, LGI2, LHCGR, LHFPL6, LIFR, LILRA1,
LILRA2, LILRA3, LILRA4, LILRA6, LILRB1, LILRB2, LILRB5, LIMCH1, LIMS2, LMBRD1, LMO3, LMOD1, LONRF1, LONRF2, LONRF3, LPAR1, LPP, LRCH1, LRCH2, LRFN5, LRMDA, LRP2BP, LRRC32, LRRC4B, LRRC4C,
LRRFIP1, LRRFIP2, LRRN4CL, LTBP3, LTBP4, LYNX1, LYNX1-SLURP2, LYRM1, LYRM7, LYVE1, LZTS2, MAGEE1, MAGEH1, MAGI2, MAMDC2, MAN1A1, MAN1C1, MAOA, MAOB, MAP1A, MAP1B, MAP1LC3A, MAP3K20, MAP3K3, MAP4,
MAP6, MAP7D1, MAP7D3, MAPK4, MAPRE2, MARF1, MARVELD1, MATN2, MBD5, MBNL2, MCAM, ME3, MECP2, MEDAG, MEIS1, MEIS2, MEOX1, MEOX2, METTL24, MFAP4, MFAP5, MFN2, MGARP, MGP, MICU3,
MIER1, MINDY1, MITF, MKX, MLLT1, MLPH, MLYCD, MMRN1, MMRN2, MNS1, MOAP1, MOB2, MOB3A, MOCS2, MORN5, MPC1, MPDZ, MPHOSPH8, MPP1, MPP2, MPZ, MRAS, MRC1, MRFAP1, MRFAP1L1,
MRGPRF, MRPS14, MRPS25, MS4A2, MS4A4A, MS4A4E, MSRB3, MT-ATP6, MT1X, MT2A, MTARC2, MTCL3, MTERF2, MTFR1L, MTIF3, MTURN, MTUS2, MUSTN1, MXI1, MXRA7, MYADM, MYH11, MYL6, MYL9, MYLK,
MYO9A, MYOC, MYOCD, MYOM1, MYRIP, MYZAP, N4BP2L2, NACAD, NAP1L2, NAP1L3, NAP1L5, NATD1, NAV2, NCAM1, NCAM2, NDN, NDNF, NDUFA12, NDUFAF2, NDUFAF4, NDUFS4, NDUFV3, NEGR1, NEXN, NFASC,
NFATC4, NFIA, NFIC, NFIX, NFKBID, NFKBIL1, NFYB, NHERF2, NHSL2, NIBAN1, NIPSNAP3A, NIPSNAP3B, NISCH, NKAIN3, NKAPL, NKIRAS1, NKX6-1, NLGN1, NLGN3, NMT2, NNAT, NOP53, NOSTRIN, NOVA1, NPAS3,
NPHP1, NPR1, NPR2, NPTX1, NR2F1, NR2F2, NR3C2, NR4A1, NR4A2, NR4A3, NRG2, NRIP2, NRN1, NRP2, NRXN1, NRXN3, NSA2, NSRP1, NT5E, NTAN1, NTM, NTN4, NUDT10, NUDT11, NUDT16,
NUDT3, NUDT4, NUMA1, NXPH3, OAF, OAZ2, OGN, OLFML1, OLFML2A, OLFML3, OPTN, OSBPL1A, OSBPL5, OSR1, OTOGL, P2RX1, P2RX2, P2RY12, P2RY14, PABPC4L, PABPC5, PACSIN2, PAF1, PAGR1, PAIP2,
PAIP2B, PAK3, PALLD, PALM, PALM2AKAP2, PAMR1, PARD3B, PARVA, PBX1, PCBP4, PCCA, PCDH18, PCDH20, PCDH9, PCDHA13, PCDHAC1, PCDHB4, PCDHGA12, PCDHGA2, PCDHGB6, PCDHGB7, PCM1, PCMTD1, PCOLCE2, PCP4,
PCSK2, PDE1A, PDE1C, PDE2A, PDE3A, PDE4D, PDE5A, PDE7B, PDE9A, PDGFRA, PDHB, PDHX, PDK2, PDK4, PDLIM7, PDS5B, PDZD4, PDZRN3, PDZRN4, PEBP4, PEG3, PELI3, PER1, PGA3, PGA4,
PGA5, PGC, PGM5, PGPEP1, PGR, PHEX, PHF3, PHYH, PHYHIP, PI16, PID1, PIK3C2A, PIK3R1, PINK1, PIP5K1C, PITPNC1, PJA1, PJA2, PKD1, PKD2, PKHD1L1, PKIG, PKN1, PKNOX2, PLA2G12A,
PLA2G5, PLAAT3, PLAAT5, PLAC9, PLCB1, PLCB4, PLCD4, PLCL1, PLCXD3, PLEKHA6, PLEKHB1, PLEKHH2, PLEKHO1, PLIN4, PLIN5, PLN, PLPP1, PLPP3, PLPP7, PLSCR4, PLVAP, PMP2, PNCK, PNISR, PNMA1,
PNMA2, PNMA8A, PNMA8B, PODN, POLK, POLR2M, POLR3GL, POU6F1, PPARGC1A, PPIG, PPP1R11, PPP1R12A, PPP1R12B, PPP1R12C, PPP1R14A, PPP1R18, PPP1R1B, PPP1R3B, PPP1R3G, PPP1R9A, PPP2R2D, PPP3CB, PRDM5, PRDM8, PRELP,
PREX2, PRICKLE2, PRIMA1, PRKACA, PRKAG2, PRKAR2B, PRKCB, PRKD1, PRKG1, PRKG2, PRKN, PRRT2, PRUNE2, PRX, PSD, PSIP1, PTCHD1, PTGDR2, PTGES, PTGES3L, PTGFR, PTGIS, PTGS1, PTH1R, PTPN11,
PTPN21, PTPN5, PTPRB, PTPRM, PTPRN2, PURA, PWP2, PXDC1, PXK, PYGB, PYGM, QDPR, QPRT, RAB11FIP2, RAB11FIP3, RAB23, RAB30, RAB31, RAB37, RAB3A, RAB3C, RAB3IL1, RAB5B, RAB6A, RAB6B,
RAB6C, RAB6D, RAB9B, RAI2, RAMP3, RANBP3L, RAP1A, RAPGEF2, RAPGEF3, RARA, RARB, RARRES2, RASA3, RASA4, RASA4B, RASGRP2, RASIP1, RASL11A, RASL12, RASSF2, RASSF3, RASSF8, RBFOX3, RBM38, RBM43,
RBM6, RBMS2, RBMS3, RBPMS, RBPMS2, RBSN, RCAN1, RCAN2, RCSD1, RDH5, RDX, RECK, REEP1, REEP2, RELL1, RERE, RERGL, REV3L, RFTN2, RGL1, RGMB, RGN, RGS11, RGS2, RGS5,
RGS9BP, RHOB, RHOBTB2, RHOJ, RHOQ, RHOU, RIC3, RILP, RIMS1, RIPOR1, RNASE1, RNASE4, RND2, RNF103, RNF103-CHMP3, RNF125, RNF130, RNF150, RNF180, RNF214, ROBO4, ROCK1, ROCK2, RPL14, RPL36A,
RPL36AL, RPL5, RPS6KA2, RRAS, RRP8, RSF1, RSL24D1, RSPO1, RSPO2, RSPO3, RSU1, RTF2, RTL5, RUNX1T1, RUSC2, RWDD1, RWDD2A, RXRG, RYR2, RYR3, S100B, S1PR1, S1PR3, SACS, SALL2,
SAMD11, SAMD4A, SAP18, SAP30, SAP30L, SARM1, SAT2, SATB1, SBDS, SBF2, SCARA3, SCARA5, SCN1B, SCN2B, SCN4B, SCN7A, SCUBE1, SDC2, SDC3, SEC62, SECISBP2L, SELENBP1, SELENOM, SEMA3A, SEMA3B,
SEMA3C, SEMA3E, SEMA3G, SEPTIN4, SEPTIN6, SEPTIN7, SERINC1, SERP2, SERPINF1, SESN1, SESTD1, SETBP1, SETD2, SFRP1, SFRP5, SGCA, SGCB, SGCD, SGF29, SGMS2, SGSM1, SH3BGR, SH3BGRL, SH3D19, SH3GL2,
SHISA3, SHROOM4, SIGLEC6, SIRT1, SKI, SLAIN1, SLC16A2, SLC16A4, SLC16A7, SLC22A17, SLC25A23, SLC25A27, SLC25A38, SLC25A4, SLC25A53, SLC29A1, SLC2A4, SLC35F1, SLC43A1, SLC4A4, SLC5A7, SLC8A1, SLC8A2, SLIT2, SLIT3,
SLITRK3, SLMAP, SLU7, SMAD9, SMARCA1, SMARCC2, SMARCD3, SMIM1, SMIM10L1, SMIM17, SMIM20, SMOC2, SMTN, SMTNL2, SNAPC2, SNAPC5, SNCG, SNPH, SNRK, SNRPN, SNTA1, SNTB1, SNURF, SNX1, SNX2,
SNX21, SNX3, SNX9, SOBP, SOCS3, SOD3, SORBS1, SORBS2, SORBS3, SORCS1, SOX17, SPAAR, SPARCL1, SPART, SPATA6, SPEG, SPESP1, SPOP, SPRY1, SPRYD3, SPTAN1, SPTBN1, SPTBN4, SPX, SRF,
SRPX, SSBP2, SSC5D, SSPN, ST13, ST13P4, ST13P5, ST6GALNAC6, STARD13, STARD8, STARD9, STEAP4, STK40, STMN2, STON1, STON1-GTF2A1L, STUB1, STUM, STX2, STX7, STXBP6, SUCLG2, SULT1C3, SULT1C4, SV2A,
SVEP1, SVIL, SVIP, SYDE1, SYF2, SYNC, SYNE1, SYNJ2BP, SYNM, SYNPO2, SYT11, SYTL4, TACC1, TACR1, TACR2, TADA2B, TAF3, TAGLN, TAMALIN, TAOK3, TBC1D1, TBC1D12, TBX5, TBXA2R, TCAIM,
TCEA2, TCEAL1, TCEAL3, TCEAL5, TCEAL7, TCF21, TCF7L1, TDRD6, TECPR2, TEK, TENT4B, TERF2IP, TET1, TFPI, TGFB1I1, TGFBR2, TGFBR3, TGM2, THRA, THRB, THSD7A, THYN1, TIE1, TIMM10B, TIMP3,
TIPE3, TK2, TLE2, TLN1, TMEM100, TMEM170B, TMEM220, TMEM240, TMEM245, TMEM25, TMEM273, TMEM35A, TMEM47, TMEM8B, TMOD1, TMOD2, TMX4, TNFSF12, TNFSF12-TNFSF13, TNNI3K, TNRC18, TNRC6A, TNS1, TNS2, TNXA,
TNXB, TOMM20L, TOR1AIP1, TPM1, TPM2, TPO, TPPP3, TPSAB1, TPSB2, TRABD2B, TRAK2, TRIM44, TRIM52, TRIP10, TRMT10B, TRMT9B, TRPC6, TSC22D3, TSHZ1, TSHZ3, TSPAN18, TSPOAP1, TSPYL2, TSPYL4, TSR2,
TTC1, TTC28, TTC33, TTLL11, TTLL7, TUB, TUBA1A, TXNIP, U2AF1L4, UACA, UBR1, UBXN1, UBXN10, USHBP1, USP12, USP19, USP4, USP47, USP51, VAT1L, VCL, VEGFB, VEGFD, VIPR2, VSTM4,
VTI1B, VWA1, VWF, WASF3, WDR48, WFS1, WSCD2, WTIP, WWTR1, XKR4, XPC, YPEL1, YPEL2, YY1AP1, ZBED3, ZBTB16, ZBTB47, ZC3H12B, ZC3H13, ZC3H6, ZC4H2, ZCCHC24, ZCCHC9, ZCWPW2, ZDHHC15,
ZEB1, ZEB2, ZFP28, ZFP36, ZFPM2, ZFYVE21, ZHX3, ZMAT1, ZMAT2, ZMYND11, ZNF106, ZNF107, ZNF136, ZNF143, ZNF208, ZNF219, ZNF239, ZNF25, ZNF333, ZNF354C, ZNF366, ZNF382, ZNF383, ZNF423, ZNF428,
ZNF438, ZNF454, ZNF467, ZNF471, ZNF483, ZNF493, ZNF503, ZNF516, ZNF536, ZNF569, ZNF600, ZNF608, ZNF670, ZNF729, ZNF771, ZNF790, ZNF853, ZNF880, ZNF91, ZNF99, ZSCAN18, ZSCAN26

Gene set: PMC9287963-12967 2022 3507 MOESM2 ESM.xlsx-down T Vs N-Unnamed 1
Study: PMC9287963
